Organism: Danio rerio
Source: Gene Ontology annotations
Aspect: biological process
Evidence codes: IBA biological aspect of ancestor; IEA electronic annotation

Genes annotated directly (2):
- nuf2 (UF2 component of NDC80 kinetochore complex): involved in, IBA
- sgo2 (shugoshin 2): involved in, IEA

Further genes annotated to more specific terms (17):
- bag6l (BCL2 associated athanogene 6, like)
- gb:ex154042 (expressed sequence EX154042)
- hormad1 (HORMA domain containing 1)
- mei4 (meiosis-specific, MEI4 homolog (S. cerevisiae))
- mlh1 (mutL homolog 1, colon cancer, nonpolyposis type 2 (E. coli))
- msh5 (mutS homolog 5)
- ndc80 (NDC80 kinetochore complex component)
- prdm9 (PR domain containing 9)
- pttg1 (PTTG1 regulator of sister chromatid separation, securin)
- si:ch211-199g17.9 (si:ch211-199g17.9)
- smc1b (structural maintenance of chromosomes 1B)
- spata22 (spermatogenesis associated 22)
- sycp1 (synaptonemal complex protein 1)
- terb2 (telomere repeat binding bouquet formation protein 2)
- tex15 (testis expressed 15, meiosis and synapsis associated)
- trip13 (thyroid hormone receptor interactor 13)
- ttk (ttk protein kinase)

GO term: meiotic chromosome segregation
The process in which genetic material, in the form of chromosomes, is organized into specific structures and then physically separated and apportioned to two or more sets during M phase of the meiotic cell cycle.
Identifier: GO:0045132
Parent terms: is a nuclear chromosome segregation; is a meiotic cell cycle process; part of meiotic nuclear division
Child terms with annotated genes: male meiosis chromosome segregation (1); female meiosis chromosome segregation (1); homologous chromosome segregation (16); meiotic metaphase chromosome alignment (1); meiotic spindle assembly (1)
